Transcription factor: E2f4 (E2F transcription factor 4)
Species: Mus musculus
Database: TFLink, small-scale evidence

Targets (10):
- Brca1 (breast cancer 1, early onset): chromatin immunoprecipitation assay, inferred by curator [GTRD, TRRUST]; PMID 21701264, 29087512, 27924024
- E2f2 (E2F transcription factor 2): chromatin immunoprecipitation assay, inferred by curator [GTRD, TRRUST]; PMID 9149906, 29087512, 27924024
- Fgf2 (fibroblast growth factor 2): inferred by curator [TRRUST]; PMID 29087512, 19564414
- Map1lc3b (microtubule-associated protein 1 light chain 3 beta): chromatin immunoprecipitation assay, inferred by curator [GTRD, TRRUST]; PMID 29087512, 27924024, 18830406
- Mybl2 (Myb proto-oncogene like 2): chromatin immunoprecipitation assay, inferred by curator [GTRD, TRRUST]; PMID 8806697, 29087512, 27924024
- Mycn (Mycn proto-oncogene, bHLH transcription factor): chromatin immunoprecipitation assay, inferred by curator [GTRD, TRRUST]; PMID 16931907, 29087512, 27924024
- Plk4 (polo like kinase 4): chromatin immunoprecipitation assay, inferred by curator [GTRD, TRRUST]; PMID 24071582, 29087512, 27924024
- Rad51 (RAD51 recombinase): chromatin immunoprecipitation assay, inferred by curator [GTRD, TRRUST]; PMID 21701264, 29087512, 27924024
- Rb1 (RB transcriptional corepressor 1): chromatin immunoprecipitation assay, inferred by curator [GTRD, TRRUST]; PMID 29087512, 27924024, 16738312
- Stmn1 (stathmin 1): chromatin immunoprecipitation assay, inferred by curator [GTRD, TRRUST]; PMID 12446714, 29087512, 27924024
